Set: O-Sialic Acid
Species: Homo sapiens
Database: Harmonizome dataset DrugBank Drug Targets
Link: http://www.drugbank.ca/drugs/DB03721
Set type: drug
Association: protein-drug associations by manual literature curation
Measurement: association by literature curation

Genes (7):
- SELP (selectin P)
- SIGLEC1 (sialic acid binding Ig like lectin 1)
- SELE (selectin E)
- REG1A (regenerating family member 1 alpha)
- CES1 (carboxylesterase 1)
- MBL2 (mannose binding lectin 2)
- AZGP1 (alpha-2-glycoprotein 1, zinc-binding)
